Organism: Sus scrofa
Source: Gene Ontology annotations
Aspect: molecular function
Evidence codes: EXP inferred from experiment; IBA biological aspect of ancestor; IEA electronic annotation; ISS sequence or structural similarity

Genes annotated directly (2):
- IDH1: enables, IEA; IBA; ISS
- IDH2: enables, EXP PMID:14512428; IEA; IBA; ISS

GO term: isocitrate dehydrogenase (NADP+) activity
Catalysis of the reaction: isocitrate + NADP+ = 2-oxoglutarate + CO2 + NADPH.
Identifier: GO:0004450
Synonyms: isocitrate (NADP) dehydrogenase activity; isocitrate (nicotinamide adenine dinucleotide phosphate) dehydrogenase activity; isocitrate dehydrogenase (NADP) activity; isocitrate dehydrogenase (NADP-dependent) activity; isocitrate:NADP+ oxidoreductase (decarboxylating); NADP isocitric dehydrogenase activity
Parent terms: is a isocitrate dehydrogenase [NAD(P)+] activity
